Phenotype: chemical compound excretion: increased (2-methylbutyl acetate)
Species: Saccharomyces cerevisiae S288C
Database: Saccharomyces Genome Database phenotype annotations
Parent terms: is a chemical compound excretion: increased

Genes whose perturbation gives this phenotype (1):
- ILV1 (threonine ammonia-lyase ILV1): reduction of function, classical genetics PMID:35020456
